Organism: Homo sapiens
Source: Enrichr library ChEA 2022
Set type: target genes near binding peaks of a transcription factor in ChIP experiments
Resource: https://maayanlab.cloud/chea3/

Genes (1513):
ABCA5 ABCB6 ABCB8 ABCC1 ABCC11 ABCF1 ABCF2 ABHD11 ABHD2 ABL1 ABL2 ABLIM1 ABR ACAA2 ACAD9 ACADSB ACADVL ACOT2 ACOX1 ACTB ACTN1 ACTR1A ACTR3B ACTR5 ACYP1
ADAM19 ADAM9 ADAMTS6 ADK ADM ADPRHL1 ADRA1B ADRM1 AFAP1L2 AFG2B AFG3L2 AGGF1 AGPS AGR2 AGTPBP1 AHNAK AHR AIFM1 AKAP13 AKR1C1 AKR1C2 AKT1S1 ALCAM ALDH3A1 ALDH4A1
ALG2 ALG3 ALKBH4 ALKBH5 ALOXE3 ALX4 AMELX AMOTL1 AMOTL2 ANGPTL4 ANKMY1 ANKRD1 ANKRD10 ANKRD2 ANKRD28 ANKRD49 ANKRD7 ANKS6 ANLN ANTXR2 ANXA1 ANXA11 ANXA2 ANXA3 ANXA4
AP1S2 AP3S1 AP4B1 AP4E1 APOBEC3C APOBEC3D APOO APP AQP3 ARFGAP3 ARHGAP11A ARHGAP12 ARHGAP21 ARHGAP22 ARHGAP6 ARHGDIB ARHGEF10 ARHGEF18 ARHGEF3 ARHGEF5 ARID1A ARID1B ARID2 ARID3B ARID4A
ARID5A ARK2C ARL14 ARL4A ARNT2 ARRB2 ARRDC1 ARRDC4 ARSB ARTN ASB10 ASB2 ASB5 ASCL2 ASH2L ATAD2 ATF3 ATG12 ATG16L1 ATG16L2 ATG9B ATOH7 ATP1B3 ATP2C1 ATP6V1A
ATP6V1D ATP6V1E1 ATXN1 AVEN AVPI1 AZIN1 B3GALNT2 B3GNT3 B3GNT5 BACH1 BAIAP2 BAIAP2L1 BAZ1B BAZ2B BBC3 BBOX1 BCAR3 BCAT1 BCL10 BCL2L11 BCL7B BCL9L BCR BFSP1 BICD1
BIRC3 BLCAP BLOC1S2 BLZF1 BMF BMP2K BMPR2 BMS1 BNC1 BOLA2 BRD2 BRMS1L BSPRY BTBD10 BTBD7 BTG1 BTG2 BUD31 C1QBP CALCR CALD1 CALM3 CAMK1G CAMKK1 CAND1
CAP1 CAP2 CAPN3 CAPNS1 CAPS2 CASP1 CASP9 CAST CASZ1 CATSPER2 CAV1 CBL CBX3 CBX6 CCDC121 CCDC14 CCDC50 CCDC88A CCDC88B CCL2 CCNB2 CCPG1 CD109 CD151 CD36
CD44 CD55 CD59 CDC14B CDC14C CDC42BPG CDC42EP3 CDC6 CDCA4 CDCA7L CDH13 CDK3 CDK5 CDKN1A CDR2L CDV3 CDYL CEP350 CEP57 CERK CFAP263 CFLAR CGN CHCHD7 CHD1
CHD3 CHD9 CHML CHMP4B CHRM5 CHRNA9 CHST6 CIMAP1C CIRBP CIZ1 CKMT1B CLCF1 CLCN3 CLCN6 CLDN1 CLDN14 CLDN3 CLDN4 CLDN6 CLDN7 CLIP1 CLIP2 CLK4 CLSTN1 CLTC
CLU CMIP CNN2 CNOT1 CNOT12 CNTNAP3 COBLL1 COL12A1 COL17A1 COL18A1 COL4A1 COL7A1 COP1 COPS8 COQ2 COQ4 CORO1C COTL1 COX8C CPA4 CPNE2 CPOX CPSF6 CRABP2 CREB1
CREB3 CREB5 CREG2 CRIM1 CRY1 CRYGN CSMD2 CSNK1G3 CSTF2T CTBS CTDSPL2 CTNNAL1 CTNNB1 CTNND1 CTPS2 CTSB CTSZ CUEDC1 CXCL6 CXXC5 CYFIP2 CYP26B1 CYP27C1 CYP2A13 CYP2B6
CYP2E1 DAB2IP DACT1 DAPP1 DCLRE1A DCLRE1B DCST2 DCUN1D2 DDA1 DDAH1 DDC DDIT4 DDX5 DEAF1 DEDD DENND1B DENND2C DENND3 DENND4A DENR DEPDC7 DGCR6 DGKD DHRS12 DHRS3
DHX32 DIDO1 DIP2C DIRAS3 DIS3L DKK3 DLG4 DLGAP1 DMTF1 DNAH5 DNAJB2 DNAJC16 DNAJC18 DNAJC3 DNAJC9 DNM1L DNTTIP2 DOCK5 DPP8 DRAP1 DSC2 DSE DSG2 DSG3 DSG4
DSP DST DSTN DTL DTNB DUSP10 DUSP14 DUSP6 DYRK1A E2F8 ECE2 ECH1 EDAR EDIL3 EDN1 EED EFNA1 EFNA5 EGFL8 EGFR EGLN1 EGR2 EHD1 EHF EID3
EIF1 EIF1B EIF2S1 EIF3A EIF3J EIF4A2 EIF4E EIF4G2 EIF4H ELK3 ELK4 ELL2 ELN EMP1 ENAH ENC1 ENO3 EPB41L4A EPB42 EPHA2 EPN2 EPS8 EPS8L1 ERAP1 EREG
ERH ERRFI1 ETFA ETS1 ETS2 EXOC3L2 EXT1 EXT2 EXTL2 EZR F11R F2 F2RL1 F3 F8 FADD FADS1 FADS2 FAM107B FAM20A FAM53B FAM76B FANK1 FAP FAS
FASTK FAT2 FAT4 FAU FBXL18 FBXO32 FCHO2 FCHSD2 FEM1B FGD2 FGD3 FGF1 FHL2 FHOD1 FKBP1A FKBP2 FLOT1 FNBP1 FNTB FOLR3 FOSL1 FOSL2 FOXA1 FOXC1 FOXO3
FOXQ1 FRK FRMD6 FRMD8 FST FSTL3 FUBP1 FUBP3 FUNDC2 FURIN FZD9 FZR1 G3BP1 GABARAPL1 GABPB2 GAD1 GADD45A GADD45B GALNT11 GALNTL5 GANC GAS6 GATA2 GATA3 GCLM
GDI2 GIMAP1 GIMAP2 GIMAP4 GIMAP5 GIMAP6 GIMAP7 GIMAP8 GIN1 GIP GKN1 GLI2 GLIPR1L1 GLRX2 GLRX3 GLS GLUD2 GNA11 GNA15 GNB5 GNG12 GNG5 GOLIM4 GPC1 GPD2
GPNMB GPR21 GPR39 GPR87 GPRC5A GRAP GREB1 GRHL2 GRHL3 GSG1 GSN GSPT1 GSS GSTZ1 GTF2A1 GTF2E2 GTF2H1 GTF2H2 GTF2I GTF2IRD1 GTF2IRD2B GTF3C5 GTPBP3 GUK1 HABP4
HBEGF HCFC1R1 HDGF HEATR1 HEATR4 HECTD1 HELZ HERC4 HERPUD2 HES1 HIBCH HIC2 HIP1R HLA-E HMCN2 HMGB4 HMGN2 HNRNPA2B1 HNRNPU HOMER1 HOXA10 HOXA11 HOXA2 HOXA3 HOXA4
HOXA5 HOXA6 HOXA7 HOXA9 HOXC4 HOXC5 HOXC6 HOXC8 HOXC9 HOXD11 HS3ST2 HSDL2 HSP90AA1 HSP90AB1 HSPA4L HSPA5 HSPB1 HSPB8 HSPBAP1 HSPE1 HTR1D ID1 ID3 IDE IDI1
IER3 IER5 IFNGR1 IFNK IFRD1 IFT122 IGF1R IGFBP3 IKBKG IKZF5 IL18 IL1A IL1R2 IL1RN IL24 IL33R IL38 IL4I1 IL4R IL6R IL7R ILF2 INA INPP5A INSIG2
INTS7 IRF2BP2 IRF6 IRX4 IRX5 ISY1 ITGA2 ITGA3 ITGAV ITGB1 ITGB8 ITGBL1 ITPKC ITSN2 IVL IVNS1ABP IWS1 JARID2 JMJD1C JUNB JUP KBTBD2 KBTBD6 KCNG3 KCNH2
KCNJ15 KCNK1 KCNK15 KCNN4 KCTD1 KCTD3 KIAA0040 KIAA0513 KIAA0753 KIFC3 KIR2DL5B KIR2DS1 KIR2DS3 KIR2DS4 KIR2DS5 KIR3DL1 KLC1 KLC3 KLC4 KLF10 KLF3 KLF4 KLF6 KLF7 KLK6
KLRC1 KLRC2 KLRC3 KLRD1 KPNA1 KPNA4 KRT13 KRT14 KRT15 KRT16 KRT17 KRT19 KRT33A KRT37 KRT5 KRT6A KRT6B KRT6C KRT7 KRT71 KRT72 KRT74 KRT76 KRT78 KRT79
KRT8 KRT80 KRT9 KRTAP4-11 KYNU LAD1 LAMA5 LAMB3 LAMC1 LAMC2 LAPTM5 LAT2 LDHA LDHAL6A LDHC LEO1 LGALS3 LGALS8 LGALS9 LIF LILRA1 LILRB1 LILRB4 LIMA1 LIMCH1
LIMK1 LIMK2 LIN54 LMO4 LNPEP LNX2 LOXL4 LPXN LRCH1 LRFN4 LRIG3 LRP1 LRP11 LRRC28 LRRC37B LRRC51 LRRC57 LRRC61 LRRC8A LSM10 LSM8 LTBP2 LTBP3 LUZP2 LYPD1
LYPD3 MAFK MAGI1 MAGI3 MAL2 MALT1 MAML2 MAN1B1 MAP1B MAP2K3 MAP3K14 MAP3K4 MAP3K8 MAP3K9 MAPK6 MAPK8 MAPRE2 MARK3 MARVELD1 MASTL MATR3 MAX MAZ MBD4 MBNL1
MBNL2 MBOAT1 MBOAT2 MBTD1 MC1R MCF2L2 MCFD2 MCL1 MDC1 MDFI MDM2 MED19 MED28 MEF2A MET METAP2 MEX3B MFN2 MGST3 MIB1 MICALL1 MICALL2 MIPOL1 MITF MKKS
MLLT10 MMP10 MMP13 MMP9 MMRN2 MNT MOAP1 MORF4L1 MPZL1 MPZL2 MRPL2 MRPL49 MRPS18B MS4A6E MS4A7 MT2A MTHFR MTHFS MTMR1 MTMR11 MTUS1 MVP MXRA7 MYC MYH11
MYH13 MYH9 MYLK MYO10 MYO15A MYO1G MYO5B NAB2 NADK NAIP NANP NAV2 NBPF12 NBPF15 NBPF9 NCLN NCOA7 NDE1 NDFIP1 NDFIP2 NDRG1 NDST1 NDUFB2 NEBL NEDD4
NEDD4L NEGR1 NEK6 NEK8 NET1 NFE2L1 NFIL3 NFKB1 NFKBIA NFX1 NHLRC2 NHS NID2 NIT2 NLRP1 NMD3 NME1 NME2 NME7 NOS3 NOTCH2 NPC1 NPC1L1 NPM3 NPSA
NPTN NQO2 NR1D1 NR4A3 NRL NSFL1C NSUN3 NSUN5 NT5E NTN1 NUB1 NUCKS1 NUDCD3 NUDT18 NUMA1 NUP37 NUP62 NUP88 NUSAP1 NXT1 OGFRL1 OGT OIP5 OLFML2A OLR1
OPN3 OR7C1 ORMDL3 OSBPL1A OSBPL3 OSBPL7 OSGIN2 OSTF1 OVOL1 P2RY14 P2RY2 PACSIN3 PAFAH1B1 PAFAH1B2 PAK6 PAN3 PARP1 PARP4 PARP8 PAWR PBLD PC PCBP1 PCDH1 PCDHGA1
PCDHGA10 PCDHGA11 PCDHGA12 PCDHGA2 PCDHGA3 PCDHGA4 PCDHGA5 PCDHGA6 PCDHGA7 PCDHGA8 PCDHGA9 PCDHGB1 PCDHGB2 PCDHGB3 PCDHGB4 PCDHGB5 PCDHGB6 PCDHGB7 PCDHGC4 PCDHGC5 PCK2 PDAP1 PDCD6 PDE10A PDE4D
PDE4DIP PDLIM1 PDLIM2 PERP PEX13 PFKFB2 PFN1 PGLS PHF13 PHF19 PHF21A PHIP PHLDA2 PHLDB1 PHLDB2 PICALM PIK3C2B PIM1 PIP5K1A PISD PITPNM2 PIWIL1 PKP1 PKP2 PLA2G2E
PLA2G6 PLAG1 PLAU PLB1 PLCXD2 PLD1 PLEK2 PLEKHA1 PLEKHA4 PLEKHA8 PLEKHF1 PLEKHH2 PLOD2 PLP2 PLS3 PLXNA2 PMAIP1 PML PMVK PNMA1 PNPLA2 POGZ POLD4 POLE3 POLG
POLR1D POLR2J POLR2J3 POLR3E POMT2 PPA1 PPM1A PPM1J PPP1R12B PPP1R13L PPP1R15A PPP1R3D PPP2R2D PPP2R5A PPP2R5C PPP3CA PRDM10 PRDX1 PRDX6 PRKAB2 PRKAG2 PRKCH PRKRIP1 PRNP PRR15
PRR3 PRRG4 PRRT1 PRRT2 PRSS22 PRSS23 PSCA PSEN1 PSMB7 PSMC2 PSMD14 PSPC1 PTGER1 PTGES PTGFRN PTHLH PTK2 PTMA PTP4A1 PTPN21 PTPRB PTPRF PTPRK PTPRS PTPRU
PTS PUM1 PURB PXN QKI QSOX1 RAB27B RAB38 RAB40C RAB4A RABEP1 RABGAP1 RABGAP1L RABL2A RABL2B RAD1 RAD18 RAD9A RANBP2 RANGAP1 RAP2A RAP2B RAPGEF1 RAPH1 RARB
RARRES2 RASA2 RASA4 RASAL2 RASEF RASGRF1 RASSF5 RBBP5 RBKS RBM25 RBMS3 RBPJ RCBTB1 RCC1 RCC2 RCSD1 RDH11 RDH13 RDH16 RDX REEP5 RELT REPIN1 REV1 REV3L
RFC2 RFK RGS12 RGS3 RHBDD1 RHCG RHEB RHOBTB3 RHOC RHOD RHOF RHOJ RHOU RIMBP3 RIMBP3B RIMBP3C RIN1 RIN2 RIN3 RING1 RIOK3 RIPK4 RMI1 RMND1 RNF103
RNF11 RNF144B RNF146 RNF152 RNF168 RNF169 RNF212 RNH1 RNPEPL1 RP1L1 RPAIN RPL24 RPL3 RPL37 RPL4 RPLP2 RPS27L RRP15 RSPRY1 RTN4 RTTN RUNX1 RWDD1 RXRB RYK
S100A10 S100A2 S100P S100PBP SAAL1 SACK1A SALL4 SAMD1 SAMD9 SAMSN1 SAT1 SAV1 SBDS SCD SCNN1A SCRN1 SCYL3 SDK1 SEC14L2 SEC61B SEMA3C SERF1A SERINC2 SERPINB13 SERPINB2
SERPINB5 SERPINB7 SERPINB8 SERPIND1 SERPINE1 SERTAD2 SERTAD3 SERTAD4 SESTD1 SETBP1 SETD6 SFN SFT2D2 SFXN4 SGCZ SGMS1 SGPL1 SH2D3A SH2D4A SH3PXD2A SH3RF1 SH3RF2 SHC3 SIAH2 SIGIRR
SIGLEC11 SIN3A SIRPB2 SKAP2 SKIL SLC12A3 SLC12A8 SLC16A1 SLC19A2 SLC1A3 SLC20A1 SLC25A12 SLC25A24 SLC25A28 SLC25A45 SLC26A5 SLC30A7 SLC31A2 SLC33A1 SLC35D1 SLC35F2 SLC36A2 SLC37A2 SLC38A2 SLC39A13
SLC39A9 SLC3A2 SLC47A2 SLC4A11 SLC4A2 SLC6A15 SLC7A1 SLC7A5 SLC7A6 SLC7A8 SLC8A1 SLC9A1 SLC9D1 SMAD1 SMAD3 SMAD6 SMAD7 SMARCD3 SMC2 SMG1 SMG7 SMN2 SMOX SMPD1 SMPD4
SMURF1 SMURF2 SMYD2 SNAI2 SNAP23 SNCG SNRPE SNX16 SNX5 SNX7 SOAT1 SOCS6 SOS2 SOST SOX12 SPAG9 SPATA1 SPATA12 SPCS2 SPECC1 SPIN1 SPINK1 SPON2 SPRED1 SPRED2
SPTB SPTBN1 SPTLC2 SPTLC3 SREBF1 SRI SRY SSBP3 ST3GAL4 ST3GAL5 ST6GAL2 ST6GALNAC4 ST7 STAM2 STARD13 STARD4 STK10 STK17A STK40 STOM STON2 STRC STRN STX10 STX1A
STX6 STYX SUCLA2 SUFU SULF2 SULT1A4 SUMO2 SUPT16H SUSD1 SVIL SWAP70 SYK SYNE2 SYNPO SYTL2 TAAR1 TACSTD2 TAF5L TAGLN2 TALDO1 TAX1BP1 TAX1BP3 TBC1D13 TBC1D15 TBC1D17
TBC1D2 TBK1 TBL1XR1 TBL2 TBX19 TBX3 TCEA1 TCF4 TES TEX12 TFAP2A TFAP2C TFPI2 TGFA TGFB2 TGFBI TGIF1 TGIF2 TGM2 THADA THAP9 THBD THBS1 THOC6 THRA
TIAM2 TIMM10 TINAGL1 TIPARP TJP1 TJP2 TLCD1 TLE1 TLN1 TM2D2 TM4SF1 TMBIM1 TMED10 TMED8 TMEFF1 TMEM176A TMEM176B TMEM45B TMEM80 TMEM87A TMEM87B TMEM95 TMOD3 TMPRSS11D TMPRSS4
TMTC3 TMUB1 TNC TNFAIP8 TNFRSF10B TNFRSF12A TNFRSF1A TNFSF15 TNFSF18 TNK2 TNPO1 TOB1 TOP2B TOR1AIP1 TOR3A TPD52 TPM3 TPM4 TRAF3IP2 TRAF7 TRAK1 TRAM1 TRAPPC3 TRDMT1 TRIM25
TRIM26 TRIM32 TRIM34 TRIM50 TRIM55 TRIM56 TRIM6 TRIM6-TRIM34 TRIM8 TRUB2 TSC22D1 TSC22D2 TSKU TSPAN15 TSPAN18 TSPAN4 TSPAN5 TTBK2 TTC23 TTC7A TTL TUBA1A TUBA1C TUBB TUBB2A
TUBB2B TUBB6 TUFT1 TUT1 TXN TXNRD1 TYRO3 TYW1 UACA UAP1 UBC UBE2D1 UBE2Q2 UBE2R2 UBL3 UBQLN1 UCHL5 UGT1A1 UGT1A10 UGT1A3 UGT1A4 UGT1A5 UGT1A6 UGT1A7 UGT1A8
UGT1A9 UHRF1 ULBP3 UPK1B UPP1 USP20 USP3 USPL1 UST UTRN VCL VCPIP1 VDAC2 VIM VPS13B VPS13C VPS18 VPS35 VPS36 VPS37B VPS37C VPS37D VSNL1 VTI1B VWCE
WASF2 WBP4 WDFY3 WDR18 WDR31 WDR37 WDR81 WDR86 WDR89 WEE1 WNT2B WNT9A WSB1 WWC1 WWTR1 XDH XKR7 XRCC2 XRCC3 XRRA1 YAP1 YARS2 YME1L1 YOD1 YWHAQ
YWHAZ YY1 ZBED2 ZBED5 ZBP1 ZBTB1 ZBTB25 ZBTB26 ZBTB6 ZC3H12A ZC3H7A ZDHHC3 ZDHHC5 ZFAND5 ZFP36L1 ZFP91 ZMYND8 ZNF143 ZNF148 ZNF165 ZNF326 ZNF335 ZNF33A ZNF341 ZNF362
ZNF365 ZNF367 ZNF408 ZNF462 ZNF592 ZNF608 ZNF703 ZNF775 ZNFX1 ZNHIT2 ZNRF2 ZW10 ZWILCH

Gene set: SMAD2 18955504 ChIP-ChIP HaCaT Human
Study: PMID:18955504
